Organism: Homo sapiens
Source: Enrichr library BioPlanet 2019
Set type: genes taking part in a curated pathway
Resource: https://tripod.nih.gov/bioplanet/

Genes (9):
- SLC9A1 (solute carrier family 9 member A1)
- SLC9A2 (solute carrier family 9 member A2)
- SLC9A3 (solute carrier family 9 member A3)
- SLC9A4 (solute carrier family 9 member A4)
- SLC9A5 (solute carrier family 9 member A5)
- SLC9A6 (solute carrier family 9 member A6)
- SLC9A7 (solute carrier family 9 member A7)
- SLC9A8 (solute carrier family 9 member A8)
- SLC9A9 (solute carrier family 9 member A9)

Gene set: Sodium/proton exchangers
